Gene set: renal filtration (GO:0097205)
Species: Danio rerio
Database: FishEnrichr library GO Biological Process 2018
Set type: genes annotated to a Gene Ontology biological process

Genes (21):
- myh9a (myosin, heavy chain 9a, non-muscle)
- ctnnb1 (catenin beta 1)
- iqgap2 (IQ motif containing GTPase activating protein 2)
- cd2ap (CD2 associated protein)
- thsd7aa (thrombospondin, type I, domain containing 7Aa)
- ocrl (OCRL inositol polyphosphate-5-phosphatase)
- prkceb (protein kinase C, epsilon b)
- myo1eb (myosin IEb)
- crb2b (crumbs cell polarity complex component 2b)
- kcnq1.1 (potassium voltage-gated channel subfamily Q member 1, tandem duplicate 1)
- nostrin (nitric oxide synthase trafficking)
- dnm2b (dynamin 2b)
- apol1 (apolipoprotein L1)
- casp9 (caspase 9, apoptosis-related cysteine peptidase)
- glcci1a (glucocorticoid induced 1a)
- bbs9 (Bardet-Biedl syndrome 9)
- myo1ea (myosin IEa)
- inf2 (inverted formin 2)
- nphs1 (NPHS1 adhesion molecule, nephrin)
- anln (anillin, actin binding protein)
- tmem234 (transmembrane protein 234)
